Factor: ATF1 (activating transcription factor 1)
Organism: Homo sapiens
Source: GTRD 20.06 (part 1 of 6)
Method: at least one ChIP-seq meta-cluster of the factor in the promoter, -1000 to +100 bp from the transcription start site

Bound genes (16251):
A1BG, A1CF, A2M, A2M-AS1, AAAS, AADACP1, AADAT, AAGAB, AAK1, AAMDC, AAMP, AANAT, AAR2, AARS1, AARS2, AARSD1, AASDH, AASDHPPT, AASS, AATBC, AATF, ABALON, ABAT, ABCA1, ABCA10,
ABCA11P, ABCA15P, ABCA17P, ABCA2, ABCA3, ABCA4, ABCA5, ABCA6, ABCA7, ABCA8, ABCA9, ABCB10, ABCB6, ABCB7, ABCB8, ABCB9, ABCC1, ABCC10, ABCC11, ABCC12, ABCC2, ABCC3, ABCC4, ABCC5, ABCC6,
ABCC6P2, ABCD1, ABCD3, ABCD4, ABCE1, ABCF1, ABCF2, ABCF3, ABCG2, ABCG5, ABHD1, ABHD10, ABHD11, ABHD12, ABHD13, ABHD14A, ABHD14A-ACY1, ABHD14B, ABHD15, ABHD16A, ABHD17A, ABHD17B, ABHD18, ABHD2, ABHD3,
ABHD4, ABHD5, ABHD6, ABHD8, ABI1, ABI2, ABITRAM, ABL1, ABLIM1, ABLIM2, ABLIM3, ABR, ABRAXAS1, ABRAXAS2, ABT1, ABTB1, ABTB2, ABTB3, AC000035.1, AC001226.1, AC002064.2, AC002128.2, AC002310.2, AC002310.4, AC002375.1,
AC002456.1, AC002470.1, AC003991.1, AC004069.1, AC004156.1, AC004233.1, AC004233.2, AC004233.3, AC004584.1, AC004597.1, AC004771.3, AC004771.4, AC004803.1, AC004817.3, AC004825.2, AC004832.4, AC004839.2, AC004854.2, AC004895.1, AC004908.2, AC005013.1, AC005229.4, AC005280.1, AC005288.1, AC005332.1,
AC005332.4, AC005523.1, AC005537.1, AC005540.1, AC005606.2, AC005609.4, AC005614.1, AC005618.1, AC005632.3, AC005696.1, AC005746.3, AC005759.1, AC005779.2, AC005785.1, AC005786.2, AC005828.4, AC005920.1, AC005921.2, AC005972.1, AC005972.3, AC006076.1, AC006116.9, AC006157.1, AC006213.2, AC006238.1,
AC006299.1, AC006449.6, AC006483.2, AC006504.7, AC006960.3, AC006974.2, AC007114.2, AC007250.1, AC007375.3, AC007405.3, AC007570.1, AC007601.2, AC007637.1, AC007638.1, AC007655.1, AC007663.3, AC007780.1, AC007834.1, AC007881.3, AC007950.2, AC007991.3, AC008060.4, AC008121.2, AC008280.3, AC008403.3,
AC008406.3, AC008438.2, AC008440.3, AC008443.4, AC008522.1, AC008543.5, AC008572.1, AC008592.2, AC008608.2, AC008667.4, AC008686.1, AC008734.2, AC008735.2, AC008738.2, AC008750.5, AC008763.1, AC008764.6, AC008875.1, AC008878.3, AC008897.2, AC009087.1, AC009093.4, AC009093.6, AC009097.4, AC009107.1,
AC009118.2, AC009126.1, AC009127.1, AC009133.2, AC009133.4, AC009163.7, AC009269.5, AC009271.1, AC009309.1, AC009403.2, AC009509.2, AC009560.1, AC009570.1, AC009720.1, AC009812.1, AC009955.2, AC009961.1, AC010198.1, AC010205.1, AC010271.2, AC010319.3, AC010319.5, AC010320.4, AC010327.5, AC010328.1,
AC010333.3, AC010336.1, AC010336.2, AC010336.3, AC010487.3, AC010547.2, AC010654.1, AC010719.1, AC010735.2, AC010761.2, AC010761.5, AC010894.3, AC010907.2, AC010913.1, AC010976.1, AC010997.3, AC010997.5, AC011005.4, AC011374.1, AC011445.2, AC011450.1, AC011466.1, AC011468.5, AC011481.1, AC011498.1,
AC011586.1, AC011815.1, AC012065.1, AC012306.2, AC012313.7, AC012313.9, AC012358.3, AC012366.1, AC012368.1, AC012409.1, AC012456.2, AC012485.1, AC012506.2, AC012507.3, AC012511.1, AC012615.1, AC012615.4, AC012676.3, AC013394.1, AC013546.1, AC013549.3, AC013565.3, AC013726.1, AC013762.1, AC015631.1,
AC015795.1, AC015802.4, AC015802.5, AC015813.1, AC015819.2, AC015912.3, AC015917.2, AC015936.2, AC015967.1, AC016027.1, AC016257.1, AC016405.2, AC016526.4, AC016586.1, AC016722.3, AC016735.1, AC016738.1, AC016773.1, AC016831.1, AC016876.3, AC017002.1, AC017083.1, AC017100.1, AC017104.1, AC017104.3,
AC018521.3, AC018521.6, AC018553.2, AC018653.1, AC018653.3, AC018761.2, AC018926.2, AC019131.1, AC019197.1, AC020558.1, AC020656.1, AC020659.2, AC020891.2, AC020910.5, AC020922.4, AC020931.1, AC020978.4, AC020978.5, AC021016.3, AC021491.1, AC021491.4, AC021549.1, AC021594.2, AC022007.1, AC022098.2,
AC022098.4, AC022146.2, AC022154.1, AC022201.2, AC022364.1, AC022400.4, AC022498.1, AC022509.4, AC022511.1, AC022613.2, AC022706.1, AC022916.1, AC023194.3, AC023389.1, AC023509.3, AC023790.2, AC023906.3, AC024575.1, AC025048.1, AC025165.4, AC025259.1, AC025262.1, AC025271.3, AC025283.2, AC025287.2,
AC025437.4, AC025442.1, AC025766.1, AC026191.1, AC026202.2, AC026202.3, AC026401.2, AC026458.2, AC026461.3, AC026471.1, AC026471.4, AC026691.1, AC026765.2, AC026780.2, AC026803.2, AC027031.2, AC027307.1, AC027601.3, AC027644.3, AC027682.4, AC027682.6, AC027688.2, AC027796.1, AC027801.1, AC034102.3,
AC034232.2, AC040914.1, AC044849.1, AC048341.2, AC051619.6, AC051619.7, AC051619.8, AC053503.5, AC064801.1, AC064807.3, AC064836.3, AC067930.1, AC067969.2, AC068205.2, AC068389.2, AC068418.1, AC068473.5, AC068580.1, AC068675.1, AC068724.1, AC068831.6, AC068888.2, AC068987.2, AC069185.1, AC069213.1,
AC073050.1, AC073263.2, AC073283.2, AC073314.1, AC073508.3, AC073655.1, AC073842.2, AC073896.4, AC073957.1, AC074032.1, AC074044.1, AC074050.2, AC074212.1, AC074286.1, AC074327.1, AC078802.1, AC078846.1, AC078850.2, AC078880.1, AC078883.2, AC078929.1, AC078962.3, AC079305.1, AC079305.3, AC079336.1,
AC079447.1, AC079610.1, AC079790.1, AC079801.1, AC079834.2, AC079949.1, AC079949.2, AC080013.5, AC082651.4, AC083843.2, AC083880.1, AC083900.1, AC084018.1, AC084018.2, AC084030.1, AC084082.1, AC084125.1, AC084357.2, AC084781.2, AC084809.1, AC084871.1, AC087222.1, AC087239.1, AC087289.2, AC087388.1,
AC087392.5, AC087521.3, AC087623.2, AC087752.3, AC090115.1, AC090229.1, AC090360.1, AC090527.3, AC090607.5, AC090791.1, AC090826.2, AC090844.2, AC091045.1, AC091053.2, AC091062.1, AC091133.1, AC091179.1, AC091212.1, AC091271.1, AC091564.2, AC091564.6, AC091965.1, AC091979.2, AC092119.2, AC092119.3,
AC092120.1, AC092143.2, AC092295.1, AC092431.1, AC092468.1, AC092720.1, AC092941.1, AC092941.2, AC092944.1, AC093152.1, AC093248.1, AC093424.1, AC093484.2, AC093503.1, AC093512.1, AC093523.1, AC093627.3, AC093732.1, AC093752.2, AC093904.1, AC093911.1, AC096577.1, AC096745.2, AC096920.1, AC097381.3,
AC097532.2, AC097641.2, AC098614.1, AC098850.2, AC098934.4, AC099343.2, AC099508.1, AC099508.2, AC099524.1, AC099541.1, AC100778.1, AC100778.3, AC100788.1, AC100791.1, AC100793.2, AC100830.2, AC100835.1, AC103591.3, AC103724.3, AC103740.2, AC103925.1, AC103952.1, AC104123.1, AC104135.1, AC104316.2,
AC104389.2, AC104506.1, AC104564.4, AC104653.2, AC104662.2, AC104695.4, AC104985.2, AC105020.6, AC105137.2, AC105415.1, AC105935.1, AC106028.2, AC106739.1, AC106799.1, AC106874.1, AC107884.2, AC108134.2, AC108134.3, AC108751.4, AC108868.2, AC109597.2, AC110285.5, AC110285.6, AC110769.2, AC111149.2,
AC111182.1, AC112907.3, AC114271.1, AC114401.1, AC114488.3, AC114730.1, AC114803.1, AC114956.1, AC114956.3, AC116021.1, AC116025.2, AC116036.2, AC117386.2, AC118553.1, AC118658.1, AC118754.2, AC119427.1, AC120024.1, AC120498.9, AC121761.2, AC122710.1, AC123595.2, AC124067.4, AC124276.1, AC125494.1,
AC125603.1, AC126696.1, AC126763.1, AC126773.6, AC127002.2, AC127024.2, AC127024.3, AC127496.6, AC128687.2, AC128709.1, AC128709.3, AC131212.1, AC131235.3, AC132872.1, AC133550.3, AC133552.5, AC133919.1, AC133919.2, AC134043.2, AC134312.6, AC134349.1, AC134682.1, AC134772.1, AC135048.3, AC135050.5,
AC135178.4, AC135279.4, AC135782.3, AC136475.5, AC136475.7, AC137579.1, AC137590.2, AC137630.3, AC138028.6, AC138466.1, AC138512.1, AC138932.5, AC139493.2, AC139530.1, AC140725.1, AC142472.1, AC145124.1, AC145207.7, AC145285.2, AC145285.3, AC145285.6, AC211476.2, AC231533.1, AC233992.1, AC233992.3,
AC239799.1, AC242426.2, AC242426.3, AC242988.1, AC243547.2, AC243571.2, AC243585.2, AC243965.2, AC243967.3, AC244453.2, AC245014.1, AC245014.3, AC245052.1, AC245140.2, AC246785.3, AC254629.1, AC254633.1, ACAA1, ACAA2, ACACA, ACACB, ACAD10, ACAD11, ACAD8, ACAD9,
ACADM, ACADS, ACADSB, ACADVL, ACAP1, ACAP2, ACAP3, ACAT1, ACAT2, ACBD3, ACBD4, ACBD5, ACBD7, ACCS, ACD, ACE, ACE2, ACE2-DT, ACER2, ACHE, ACIN1, ACKR2, ACKR3, ACLY, ACO2,
ACOT1, ACOT11, ACOT13, ACOT2, ACOT6, ACOT7, ACOT8, ACOT9, ACOX1, ACOX2, ACOX3, ACP1, ACP2, ACP6, ACSF2, ACSF3, ACSL3, ACSL4, ACSL5, ACSL6, ACSL6-AS1, ACSM1, ACSM2A, ACSM3, ACSM5,
ACSS1, ACSS2, ACSS3, ACTA2, ACTB, ACTG1P25, ACTL6A, ACTL6B, ACTMAP, ACTN1, ACTN1-DT, ACTN2, ACTN3, ACTN4, ACTR10, ACTR1A, ACTR1B, ACTR2, ACTR3, ACTR3B, ACTR3C, ACTR5, ACTR6, ACTR8, ACVR1,
ACVR1B, ACVR1C, ACVR2A, ACVR2B, ACY1, ACY3, ACYP1, ACYP2, AD000671.3, ADA, ADAM10, ADAM11, ADAM15, ADAM17, ADAM22, ADAM28, ADAM9, ADAMTS17, ADAMTS6, ADAMTS7P4, ADAMTSL5, ADAP1, ADAP2, ADAR, ADARB1,
ADAT1, ADAT2, ADAT3, ADCK1, ADCK2, ADCK5, ADCY10, ADCY4, ADCY6, ADCY6-DT, ADCY7, ADCY9, ADD1, ADD3, ADD3-AS1, ADGB, ADGB-DT, ADGRA3, ADGRB3, ADGRD1, ADGRE3, ADGRF3, ADGRG3, ADGRG6, ADGRG7,
ADGRL1, ADGRL1-AS1, ADGRV1, ADH4, ADH5, ADH6, ADHFE1, ADI1, ADIG, ADIPOR1, ADIPOR2, ADIRF, ADISSP, ADK, ADM, ADM2, ADNP, ADNP2, ADO, ADPGK, ADPGK-AS1, ADPRHL1, ADPRM, ADPRS, ADRA1A,
ADRA1D, ADRA2B, ADRA2C, ADRM1, ADSL, ADSS1, ADSS2, AEBP2, AEN, AF111167.1, AF129075.2, AF129408.1, AF213884.3, AFAP1, AFAP1L1, AFDN, AFF1, AFF4, AFF4-DT, AFG1L, AFG2A, AFG2B, AFG3L1P, AFG3L2, AFM,
AFMID, AFTPH, AGA, AGAP1, AGAP1-IT1, AGAP2-AS1, AGAP3, AGBL2, AGBL3, AGBL4-AS1, AGBL5, AGBL5-AS1, AGFG1, AGFG2, AGGF1, AGK, AGK-DT, AGMAT, AGMO, AGO1, AGO2, AGO3, AGO4, AGPAT1, AGPAT4,
AGPAT5, AGPS, AGPS-DT, AGR2, AGRN, AGT, AGTPBP1, AGTR1, AGTRAP, AGXT, AHCTF1, AHCY, AHCYL1, AHCYL2, AHDC1, AHI1, AHI1-DT, AHNAK2, AHR, AHRR, AHSA1, AHSA2P, AHSG, AIDA, AIF1,
AIFM1, AIFM2, AIFM3, AIG1, AIMP1, AIMP2, AIP, AIPL1, AIRIM, AJ003147.1, AJ003147.2, AJ009632.2, AJAP1, AJM1, AJUBA, AK2, AK3, AK4, AK5, AK6, AK7, AK9, AKAIN1, AKAP1, AKAP1-DT,
AKAP10, AKAP11, AKAP12, AKAP13, AKAP17A, AKAP19, AKAP2, AKAP3, AKAP5, AKAP7, AKAP8, AKAP8L, AKAP9, AKIP1, AKIRIN1, AKIRIN2, AKNAD1, AKR1A1, AKR1B1, AKR1B10, AKR1C1, AKR1C2, AKR1C3, AKR1C4, AKR1D1,
AKR7A2, AKT1, AKT1S1, AKT2, AKT3, AKTIP, AL008635.1, AL008718.2, AL008733.1, AL009181.1, AL020996.1, AL020997.2, AL021878.2, AL022157.1, AL023803.3, AL023806.1, AL023881.1, AL031123.2, AL031274.1, AL031275.1, AL031432.3, AL031665.2, AL031773.1, AL031848.1, AL031848.2,
AL033504.1, AL033528.2, AL034349.1, AL034428.1, AL034548.1, AL035420.3, AL035427.1, AL049597.2, AL049612.1, AL049775.3, AL049780.2, AL049796.1, AL050320.1, AL050403.2, AL078587.1, AL080276.2, AL109614.1, AL109811.4, AL109945.1, AL110292.1, AL117332.1, AL117378.2, AL118558.3, AL121759.2, AL121761.1,
AL121906.1, AL121944.1, AL121970.1, AL121985.1, AL132711.1, AL132712.1, AL132801.1, AL132857.1, AL133215.1, AL133299.1, AL133343.1, AL133396.2, AL133410.1, AL133467.2, AL133481.1, AL133551.1, AL135905.1, AL136115.1, AL136141.1, AL136301.1, AL136376.1, AL137009.1, AL137060.3, AL137078.2, AL137802.2,
AL137856.1, AL138762.1, AL138767.1, AL138831.1, AL138831.2, AL138895.1, AL138899.1, AL138995.1, AL139035.1, AL139099.4, AL139120.1, AL139230.1, AL139246.5, AL139286.2, AL139288.1, AL139383.1, AL139384.2, AL139412.1, AL139424.1, AL139807.1, AL157371.1, AL157392.4, AL157400.3, AL157400.5, AL157813.1,
AL158152.2, AL158211.3, AL158817.1, AL158835.2, AL160291.1, AL160313.1, AL161421.1, AL161668.1, AL161668.4, AL161669.1, AL161729.1, AL161756.1, AL161772.1, AL161785.2, AL161785.3, AL161937.1, AL161938.1, AL162231.2, AL162258.2, AL162591.2, AL162595.2, AL163953.1, AL353622.2, AL353708.1, AL353708.3,
AL353732.1, AL353747.2, AL353771.1, AL353801.3, AL353803.2, AL354707.1, AL354861.3, AL354892.1, AL354892.2, AL355001.2, AL355075.4, AL355297.2, AL355303.1, AL355310.3, AL355482.1, AL355490.2, AL355803.1, AL355870.1, AL356310.1, AL356441.1, AL356488.2, AL356652.1, AL356753.1, AL356859.1, AL357033.3,
AL357078.1, AL357127.1, AL357140.2, AL357314.1, AL358115.1, AL358472.4, AL358613.2, AL358790.1, AL358933.1, AL359182.1, AL359317.1, AL359636.1, AL359710.1, AL359711.2, AL359878.1, AL359880.1, AL360012.1, AL360182.2, AL360268.2, AL360270.3, AL365356.4, AL365436.2, AL390066.1, AL390195.1, AL390719.2,
AL390816.2, AL392046.1, AL392172.1, AL442128.2, AL445190.1, AL445490.1, AL445645.1, AL449266.1, AL450344.3, AL450468.2, AL450469.1, AL451085.1, AL451137.2, AL499627.1, AL512604.3, AL512625.2, AL513165.1, AL513211.1, AL513314.1, AL513320.1, AL583722.1, AL583722.2, AL583852.1, AL589990.1, AL590705.1,
AL590714.1, AL590787.1, AL591222.1, AL591845.1, AL592295.4, AL592402.1, AL592494.2, AL596094.1, AL606970.1, AL627171.1, AL645608.1, AL645608.8, AL645941.1, AL662844.4, AL662884.1, AL663074.1, AL672277.1, AL691403.2, AL691482.3, AL731577.2, AL731684.1, AL732314.6, AL807740.1, AL807752.2, AL807757.2,
AL928921.1, ALAD, ALAS1, ALB, ALCAM, ALDH16A1, ALDH18A1, ALDH1A1, ALDH1A2, ALDH1B1, ALDH1L1, ALDH1L1-AS2, ALDH2, ALDH3A2, ALDH3B1, ALDH4A1, ALDH6A1, ALDH7A1, ALDH9A1, ALDOA, ALDOC, ALG1, ALG10, ALG10B, ALG11,
ALG12, ALG13, ALG14, ALG1L1P, ALG1L9P, ALG2, ALG3, ALG5, ALG6, ALG8, ALG9, ALKBH1, ALKBH2, ALKBH3, ALKBH3-AS1, ALKBH4, ALKBH5, ALKBH6, ALKBH7, ALKBH8, ALLC, ALMS1, ALOX12B, ALOX12P2, ALOXE3,
ALPK2, ALPL, ALS2, ALYREF, AMBP, AMBRA1, AMD1, AMDHD1, AMDHD2, AMER1, AMFR, AMMECR1L, AMN, AMN1, AMN1-AS1, AMOTL2, AMPD2, AMPD3, AMT, AMZ1, AMZ2, AMZ2P1, ANAPC1, ANAPC10, ANAPC11,
ANAPC13, ANAPC15, ANAPC16, ANAPC2, ANAPC4, ANAPC5, ANG, ANGEL1, ANGEL2, ANGPT1, ANGPTL1, ANGPTL2, ANGPTL8, ANK2, ANKEF1, ANKFY1, ANKHD1, ANKHD1-DT, ANKHD1-EIF4EBP3, ANKIB1, ANKMY1, ANKRA2, ANKRD1, ANKRD10, ANKRD11,
ANKRD11-AS2, ANKRD12, ANKRD13A, ANKRD13B, ANKRD13C, ANKRD13C-DT, ANKRD13D, ANKRD16, ANKRD17, ANKRD17-DT, ANKRD2, ANKRD20A11P, ANKRD20A3P, ANKRD20A5P, ANKRD23, ANKRD24, ANKRD27, ANKRD28, ANKRD31, ANKRD34A, ANKRD34C-AS1, ANKRD36, ANKRD36B, ANKRD36C, ANKRD37,
ANKRD39, ANKRD40, ANKRD42, ANKRD42-DT, ANKRD46, ANKRD49, ANKRD50, ANKRD52, ANKRD53, ANKRD54, ANKRD55-AS1, ANKRD62, ANKRD65, ANKRD9, ANKS1A, ANKS3, ANKS4B, ANKS6, ANKUB1, ANKZF1, ANLN, ANO10, ANO3, ANO6, ANO7,
ANO8, ANP32A, ANP32B, ANP32E, ANPEP, ANTKMT, ANTXR2, ANXA2, ANXA2R, ANXA2R-AS1, ANXA4, ANXA6, ANXA7, ANXA9, AOC4P, AOPEP, AP000347.2, AP000350.5, AP000547.3, AP000640.1, AP000692.2, AP000757.2, AP000769.2, AP000781.1, AP000894.4,
AP000936.1, AP000944.1, AP001062.2, AP001107.3, AP001107.5, AP001160.2, AP001160.3, AP001178.1, AP001178.3, AP001267.2, AP001269.4, AP001412.1, AP001432.1, AP001437.1, AP001496.2, AP001625.2, AP001628.2, AP001781.1, AP001880.2, AP001893.3, AP001922.6, AP001972.4, AP002358.1, AP002478.2, AP002761.2,
AP002761.4, AP002815.1, AP003031.1, AP003064.1, AP003068.1, AP003119.3, AP003128.1, AP003174.1, AP003306.1, AP003419.2, AP003419.3, AP003774.1, AP004609.1, AP004609.3, AP005120.1, AP005137.2, AP005262.2, AP005273.1, AP005329.3, AP006621.1, AP1AR, AP1B1, AP1G1, AP1G2, AP1M1,
AP1M2, AP1S1, AP1S2, AP1S3, AP2A1, AP2A2, AP2B1, AP2M1, AP2S1, AP3B1, AP3B2, AP3D1, AP3M1, AP3M2, AP3S1, AP3S2, AP4E1, AP4M1, AP5M1, AP5S1, AP5Z1, APAF1, APBA1, APBA2, APBA3,
APBB1, APBB2, APBB3, APC, APC2, APEH, APEX1, APEX2, APH1A, APH1B, API5, APIP, APLF, APLP2, APMAP, APOA1, APOA2, APOA5, APOB, APOBEC1, APOBEC3B, APOBEC3C, APOBEC3D, APOC1, APOC2,
APOC3, APOE, APOF, APOH, APOL1, APOL2, APOL3, APOL6, APOLD1, APOM, APOO, APOOL, APP, APP-DT, APPBP2, APPL1, APPL2, APRT, APTR, APTX, AQP10, AQP11, AQP3, AQP6, AQP7,
AQP8, AQR, ARAF, ARAP1, ARB2A, ARCN1, AREG, AREL1, ARF1, ARF3, ARF4, ARF5, ARF6, ARFGAP1, ARFGAP2, ARFGAP3, ARFGEF1, ARFGEF1-DT, ARFGEF2, ARFGEF3, ARFIP1, ARFIP2, ARFRP1, ARG1, ARG2,
ARGLU1, ARHGAP1, ARHGAP11A, ARHGAP11B-DT, ARHGAP12, ARHGAP17, ARHGAP18, ARHGAP19, ARHGAP19-SLIT1, ARHGAP21, ARHGAP22, ARHGAP23, ARHGAP24, ARHGAP25, ARHGAP26, ARHGAP27, ARHGAP29, ARHGAP31-AS1, ARHGAP32, ARHGAP33, ARHGAP4, ARHGAP40, ARHGAP44, ARHGAP45, ARHGAP5,
ARHGDIA, ARHGDIB, ARHGEF1, ARHGEF10, ARHGEF10L, ARHGEF12, ARHGEF16, ARHGEF17, ARHGEF17-AS1, ARHGEF18, ARHGEF19, ARHGEF2, ARHGEF2-AS1, ARHGEF2-AS2, ARHGEF25, ARHGEF26, ARHGEF26-AS1, ARHGEF37, ARHGEF39, ARHGEF40, ARHGEF7, ARHGEF7-AS2, ARHGEF9, ARID1A, ARID1B,
ARID2, ARID3A, ARID3B, ARID4A, ARID4B, ARID5A, ARID5B, ARIH1, ARIH2, ARIH2OS, ARK2N, ARL1, ARL13B, ARL14EP, ARL14EPL, ARL15, ARL16, ARL17A, ARL17B, ARL2, ARL2-SNX15, ARL2BP, ARL3, ARL4A, ARL4D,
ARL5A, ARL5B, ARL6, ARL6IP1, ARL6IP4, ARL6IP5, ARL6IP6, ARL8B, ARLN, ARMC1, ARMC10, ARMC12, ARMC2, ARMC5, ARMC6, ARMC7, ARMC8, ARMC9, ARMCX3, ARMCX5, ARMCX5-GPRASP2, ARMCX6, ARMH1, ARMH2, ARMH3,
ARMH4, ARNT, ARPC1A, ARPC1B, ARPC2, ARPC3, ARPC4, ARPC4-TTLL3, ARPC5, ARPC5L, ARPP19, ARRB1, ARRB2, ARRDC1, ARRDC2, ARRDC3, ARRDC3-AS1, ARRDC4, ARSA, ARSB, ARSD, ARSF, ARSG, ARSK, ARSL,
ART4, ART5, ARTN, ARV1, ARVCF, ARX, AS3MT, ASAH1, ASAH2B, ASAP2, ASAP3, ASB1, ASB13, ASB15-AS1, ASB16-AS1, ASB5, ASB6, ASB7, ASB8, ASB9, ASCC1, ASCC2, ASCC3, ASF1A, ASF1B,
ASGR1, ASGR2, ASH1L, ASH2L, ASIC1, ASL, ASNS, ASNSD1, ASPH, ASPHD1, ASPM, ASPNAT, ASPSCR1, ASS1, ASS1P9, ASTE1, ASTN1, ASTN2, ASXL1, ASXL2, ASXL3, ATAD1, ATAD2, ATAD2B, ATAD3A,
ATAD3B, ATAD3C, ATAD5, ATAT1, ATE1, ATF1, ATF2, ATF3, ATF4, ATF5, ATF6, ATF6-DT, ATF6B, ATF7, ATF7-NPFF, ATF7IP, ATF7IP2, ATG10, ATG101, ATG12, ATG13, ATG14, ATG16L1, ATG16L2, ATG2A,
ATG3, ATG4A, ATG4B, ATG4C, ATG5, ATG7, ATG9A, ATG9B, ATIC, ATL1, ATL2, ATL3, ATM, ATMIN, ATN1, ATOH8, ATOSA, ATOSB, ATP10B, ATP10D, ATP11B, ATP11C, ATP13A1, ATP13A2, ATP13A3,
ATP13A4, ATP1A1, ATP1A1-AS1, ATP1B1, ATP1B2, ATP1B3, ATP23, ATP2A2, ATP2B1, ATP2B3, ATP2B4, ATP2C1, ATP5F1A, ATP5F1B, ATP5F1C, ATP5F1D, ATP5F1E, ATP5IF1, ATP5MC1, ATP5MC2, ATP5MC3, ATP5ME, ATP5MF, ATP5MF-PTCD1, ATP5MJ,
ATP5MK, ATP5PB, ATP5PD, ATP5PF, ATP5PO, ATP6AP1, ATP6AP1-DT, ATP6AP2, ATP6V0A1, ATP6V0A2, ATP6V0B, ATP6V0C, ATP6V0CP3, ATP6V0D1, ATP6V0D1-DT, ATP6V0E1, ATP6V0E1P1, ATP6V0E2, ATP6V1A, ATP6V1B1, ATP6V1B1-AS1, ATP6V1B2, ATP6V1C1, ATP6V1D, ATP6V1E1,
ATP6V1E2, ATP6V1F, ATP6V1FP1, ATP6V1G1, ATP6V1G2, ATP6V1G2-DDX39B, ATP6V1H, ATP7A, ATP7B, ATP8A1, ATP8B1-AS1, ATP8B2, ATP8B3, ATP8B4, ATP9B, ATPAF1, ATPAF2, ATPSCKMT, ATR, ATRAID, ATRN, ATRX, ATXN1, ATXN10, ATXN1L,
ATXN2, ATXN2L, ATXN3, ATXN7, ATXN7L1, ATXN7L2, ATXN7L3, AUH, AUNIP, AUP1, AURKA, AURKAIP1, AURKB, AURKC, AUTS2, AVIL, AVL9, AVPI1, AXDND1, AXIN1, AXIN2, AXL, AZGP1, AZGP1P2, AZI2,
AZIN1, AZIN2, B2M, B3GALNT2, B3GALT2, B3GALT4, B3GALT6, B3GALT9, B3GAT3, B3GLCT, B3GNT2, B3GNT3, B3GNT5, B3GNT7, B3GNT8, B4GALNT1, B4GALT1, B4GALT2, B4GALT3, B4GALT4, B4GALT5, B4GALT6, B4GALT7, B4GAT1, B4GAT1-DT,
B9D1, B9D2, BABAM1, BABAM2, BACC1, BACE1, BACE2, BACH2, BAD, BAG1, BAG2, BAG3, BAG4, BAG5, BAG6, BAHCC1, BAHD1, BAIAP2, BAIAP2-DT, BAIAP2L1, BAIAP2L2, BAIAP3, BAK1, BAMBI, BANF1,
BANP, BAP1, BARHL1, BASP1, BATF2, BAX, BAZ1A, BAZ1B, BAZ2A, BAZ2B, BAZ2B-AS1, BBC3, BBIP1, BBLN, BBOF1, BBOX1, BBS1, BBS10, BBS12, BBS2, BBS4, BBS5, BBS7, BBS7-DT, BBS9,
BBX, BCAM, BCAN-AS2, BCAP29, BCAP31, BCAR1, BCAR3, BCAS1, BCAS2, BCAS3, BCAT1, BCAT2, BCDIN3D, BCDIN3D-AS1, BCKDHA, BCKDHB, BCKDK, BCL10, BCL11B, BCL2L1, BCL2L11, BCL2L12, BCL2L13, BCL2L2, BCL2L2-PABPN1,
BCL3, BCL6, BCL6B, BCL7B, BCL7C, BCL9, BCL9L, BCLAF1, BCO2, BCORL1, BCR, BCRP2, BCRP3, BCRP8, BCS1L, BCYRN1, BDH1, BDH2, BDKRB2, BDNF, BDNF-AS, BDP1, BEAN1, BECN1, BEND3,
BEND6, BEST1, BET1, BET1L, BEX1, BEX2, BEX3, BEX4, BEX5, BFAR, BFSP1, BHLHA15, BHLHE22-AS1, BHLHE40, BHLHE40-AS1, BHMT2, BICD1, BICD2, BICDL1, BICRA, BICRA-AS2, BICRAL, BIK, BIN1, BIN3,
BIRC2, BIRC3, BIRC5, BIRC6, BIRC7, BISPR, BIVM, BKGD, BLACAT1, BLCAP, BLK, BLM, BLMH, BLOC1S1, BLOC1S2, BLOC1S3, BLOC1S4, BLOC1S5, BLOC1S5-TXNDC5, BLOC1S6, BLTP1, BLTP2, BLTP3A, BLTP3B, BLTP3B-DT,
BLVRA, BLVRB, BLZF1, BMAL1, BMAL2, BMERB1, BMF, BMP2, BMP2K, BMP4, BMP6, BMP8B, BMPR1A, BMPR2, BMS1, BMS1P1, BMS1P4, BMS1P4-AGAP5, BNIP1, BNIP2, BNIP3L, BOD1, BOD1L1, BOK, BOLA1,
BOLA3, BOLA3-DT, BOP1, BORA, BORCS5, BORCS7, BORCS8, BPGM, BPHL, BPIFB1, BPIFB2, BPNT1, BPNT2, BPTF, BRAF, BRAP, BRAT1, BRCA1, BRCA2, BRCC3, BRD1, BRD10, BRD2, BRD3, BRD3OS,
BRD4, BRD7, BRD8, BRD9, BRD9P1, BRF1, BRF2, BRI3, BRI3BP, BRIP1, BRIX1, BRK1, BRME1, BRMS1, BRMS1L, BROX, BRPF1, BRPF3, BRSK1, BRSK2, BRWD1, BRWD3, BSCL2, BSDC1, BSG,
BSN, BST2, BSX, BTAF1, BTBD1, BTBD10, BTBD16, BTBD18, BTBD19, BTBD3, BTBD7, BTBD8, BTBD9, BTD, BTF3, BTF3L4, BTG1, BTG2, BTG2-DT, BTG3, BTG3-AS1, BTK, BTN2A1, BTN2A2, BTN2A3P,
BTN3A1, BTN3A2, BTN3A3, BTNL12P, BTNL9, BTRC, BUB1, BUB1B, BUB3, BUD13, BUD13-DT, BUD23, BUD31, BX072579.2, BX284668.6, BX323046.1, BYSL, BZW1, BZW1-AS1, C10orf143, C10orf88, C10orf90, C10orf95-AS1, C11orf24, C11orf52,
C11orf58, C11orf65, C11orf68, C11orf71, C11orf91, C11orf98, C12orf43, C12orf57, C12orf60, C12orf76, C14orf119, C14orf93, C15orf40, C15orf61, C16orf46, C16orf46-AS1, C16orf86, C16orf89, C16orf95, C16orf95-DT, C17orf100, C17orf113, C17orf114, C17orf67, C17orf75,
C18orf32, C18orf54, C19orf12, C19orf25, C19orf38, C19orf44, C19orf47, C19orf48P, C19orf53, C19orf73, C1D, C1GALT1, C1GALT1C1, C1GALT1C1L, C1orf105, C1orf116, C1orf122, C1orf159, C1orf174, C1orf21, C1orf210, C1orf220, C1orf226, C1orf35, C1orf50,
C1orf52, C1orf53, C1orf56, C1orf74, C1QBP, C1QL1, C1QL4, C1QTNF1, C1QTNF1-AS1, C1QTNF2, C1QTNF6, C1RL, C1RL-AS1, C1S, C2, C20orf203, C20orf204, C20orf96, C21orf58, C21orf91, C22orf23, C22orf39, C22orf46P, C2CD2, C2CD2L,
C2CD3, C2CD4A, C2CD5, C2orf15, C2orf42, C2orf68, C2orf69, C2orf69P1, C2orf72, C2orf76, C2orf92, C3, C3orf18, C3orf38, C3orf52, C3orf85, C3orf86P, C4BPA, C4BPB, C4orf33, C4orf36, C4orf46, C5, C5AR1, C5orf15,
C5orf22, C5orf24, C5orf34, C5orf47, C5orf63, C6, C6orf120, C6orf47, C6orf52, C6orf62, C6orf89, C7orf25, C7orf57, C8A, C8B, C8G, C8orf33, C8orf44, C8orf76, C8orf82, C9, C9orf163, C9orf40, C9orf43, C9orf72,
C9orf78, C9orf85, CA10, CA11, CA13, CA14, CA2, CA5A, CA5BP1, CA8, CAAP1, CAB39, CAB39L, CABIN1, CABLES1, CABLES2, CABP1, CABP1-DT, CACNA1A, CACNA1D, CACNA1G-AS1, CACNA2D4, CACNB1, CACNB2, CACNB3,
CACNG2, CACTIN, CACUL1, CACYBP, CADM2, CADPS, CADPS2, CAGE1, CALB1, CALB2, CALCOCO1, CALCOCO2, CALCP, CALCR, CALCRL, CALD1, CALHM5, CALM1, CALM2, CALM3, CALML4, CALR, CALR3, CALU, CAMK1,
CAMK2B, CAMK2D, CAMK2N1, CAMKK1, CAMKK2, CAMKMT, CAMLG, CAMSAP1, CAMSAP2, CAMSAP3, CAMTA1, CAMTA2, CAND1, CANT1, CANX, CAP1P2, CAP2, CAPG, CAPN1, CAPN1-AS1, CAPN10, CAPN10-DT, CAPN12, CAPN13, CAPN15,
CAPN2, CAPN3, CAPN7, CAPN8, CAPNS1, CAPRIN1, CAPRIN2, CAPS2, CAPZA1, CAPZA2, CARD10, CARD16, CARD19, CARD8, CARD8-AS1, CARD9, CARF, CARM1, CARMIL1, CARMIL2, CARMIL3, CARNMT1, CARS1, CARS2, CARTPT,
CASC11, CASC2, CASC3, CASD1, CASKIN1, CASKIN2, CASP10, CASP2, CASP3, CASP4, CASP7, CASP8, CASP8AP2, CASP9, CASS4, CAST, CASTOR1, CASTOR3P, CASZ1, CAT, CATIP, CATIP-AS2, CATSPER1, CATSPER2P1, CATSPER4,
CATSPERB, CATSPERD, CATSPERG, CAVIN1, CAVIN2, CBFA2T2, CBFB, CBL, CBLB, CBLL1, CBLL1-AS1, CBLN3, CBR1, CBR3-AS1, CBR4, CBS, CBX1, CBX2, CBX3, CBX3P2, CBX4, CBX5, CBX6, CBX7, CBX8,
CBY1, CC2D1A, CC2D1B, CC2D2B, CCAR1, CCAR2, CCDC102B, CCDC106, CCDC107, CCDC116, CCDC117, CCDC12, CCDC121, CCDC124, CCDC125, CCDC126, CCDC127, CCDC13, CCDC13-AS1, CCDC134, CCDC137, CCDC138, CCDC14, CCDC142, CCDC144A,
CCDC144CP, CCDC144NL, CCDC146, CCDC148, CCDC15, CCDC150, CCDC154, CCDC157, CCDC159, CCDC162P, CCDC163, CCDC167, CCDC169, CCDC169-SOHLH2, CCDC170, CCDC171, CCDC174, CCDC175, CCDC18, CCDC183, CCDC184, CCDC186, CCDC191, CCDC192, CCDC196,
CCDC22, CCDC24, CCDC25, CCDC28A, CCDC28A-AS1, CCDC28B, CCDC3, CCDC30, CCDC32, CCDC34, CCDC38, CCDC39-AS1, CCDC40, CCDC42, CCDC43, CCDC47, CCDC51, CCDC57, CCDC59, CCDC6, CCDC61, CCDC66, CCDC68, CCDC69, CCDC7,
CCDC71, CCDC74B, CCDC74BP1, CCDC77, CCDC80, CCDC82, CCDC83, CCDC85A, CCDC85C, CCDC86, CCDC86P2, CCDC87, CCDC88A, CCDC88B, CCDC88C, CCDC89, CCDC9, CCDC90B, CCDC91, CCDC92, CCDC92B, CCDC93, CCDC9B, CCER1, CCHCR1,
CCL15, CCL16, CCL20, CCL27, CCL3-AS1, CCL4, CCM2, CCN1, CCN2, CCNA2, CCNB1, CCNB1IP1, CCNB2, CCNC, CCND1, CCND3, CCNDBP1, CCNE1, CCNE2, CCNF, CCNG1, CCNG2, CCNH, CCNI, CCNJ,
CCNJL, CCNK, CCNL1, CCNL2, CCNO, CCNO-DT, CCNT1, CCNT2, CCNY, CCNYL1, CCP110, CCPG1, CCR1, CCR10, CCR5AS, CCRL2, CCS, CCSAP, CCSER2, CCT2, CCT3, CCT4, CCT5, CCT6A, CCT6B,
CCT6P1, CCT6P3, CCT7, CCT8, CCZ1, CCZ1B, CCZ1P1, CD101-AS1, CD163L1, CD164, CD19, CD22, CD27-AS1, CD274, CD2AP, CD2BP2, CD300LG, CD320, CD36, CD37, CD40, CD46, CD46P1, CD55, CD58,
CD59, CD63, CD63-AS1, CD68, CD7, CD70, CD72, CD74, CD80, CD82, CD8A, CD99, CD99P1, CDA, CDADC1, CDAN1, CDC14A, CDC14B, CDC16, CDC20, CDC20-DT, CDC20B, CDC23, CDC25A, CDC25B,
CDC25C, CDC26, CDC27, CDC34, CDC37, CDC37L1, CDC37L1-DT, CDC40, CDC42, CDC42BPA, CDC42BPB, CDC42EP1, CDC42EP4, CDC42SE1, CDC42SE2, CDC45, CDC50A, CDC5L, CDC6, CDC7, CDC73, CDCA2, CDCA3, CDCA4, CDCA5,
CDCA7, CDCA8, CDCP2, CDH13-AS2, CDH15, CDH17, CDH22, CDH23, CDH24, CDH5, CDHR2, CDHR3, CDHR4, CDIN1, CDIP1, CDIPT, CDIPTOSP, CDK1, CDK10, CDK11A, CDK11B, CDK12, CDK13, CDK14, CDK16,
CDK17, CDK18, CDK19, CDK2, CDK20, CDK2AP1, CDK2AP2, CDK3, CDK4, CDK5, CDK5R2, CDK5RAP1, CDK5RAP2, CDK5RAP3, CDK6, CDK6-AS1, CDK7, CDK8, CDK9, CDKAL1, CDKL1, CDKL3, CDKL4, CDKL5, CDKN1A
